Gene list: lymphoproliferative disorders; myelodysplastic syndromes
Species: Homo sapiens
Database: Harmonizome dataset GAD Gene-Disease Associations
Description: disease cluster belonging to disease group cancer (Genetic Association Database)
Set type: disease
Association: gene-disease associations curated from genetic association studies
Measurement: genetic association by data aggregation from genome-wide association and other genetic association studies

Genes (16):
FLT3, EPOR, JAK1, TYK2, BTK, CSK, STYK1, TTF1, MIR221, BMX, JAK2, FES, JAK3, MIR222, SYK, VHL
